Organism: Xenopus tropicalis
Source: Gene Ontology annotations
Aspect: molecular function
Evidence codes: IBA biological aspect of ancestor; IEA electronic annotation

Genes annotated directly: enables, IEA; IBA (7):
- p2rx1 (purinergic receptor P2X, ligand gated ion channel, 1)
- p2rx2 (purinergic receptor P2X, ligand gated ion channel, 2)
- p2rx4 (purinergic receptor P2X, ligand gated ion channel, 4)
- p2rx5 (purinergic receptor P2X, ligand gated ion channel, 5)
- p2rx6 (purinergic receptor P2X 6)
- p2rx7 (purinergic receptor P2X, ligand gated ion channel, 7)
- p2rx7.2 (P2X purinoceptor 7 gene 2)

GO term: extracellularly ATP-gated monoatomic cation channel activity
Enables the transmembrane transfer of a monoatomic cation by a channel that opens when ATP is bound by the channel complex or one of its constituent parts on the extracellular side of the plasma membrane.
Identifier: GO:0004931
Parent terms: is a excitatory extracellular ligand-gated monoatomic ion channel activity; is a ATP-gated ion channel activity; is a ligand-gated monoatomic cation channel activity
